Organism: Mus musculus
Source: DIANA-TarBase v9

Targets supported by HITS-CLIP (1):
Chst11

microRNA: mmu-miR-7022-5p
